Gene list: spinal cord oligodendrocyte cell fate specification
Species: Danio rerio
Database: FishEnrichr library Phenotype GeneRIF Predicted zscore
Set type: genes predicted for the term from their co-expression with genes already linked to it

Genes (89):
- sox11a (SRY-box transcription factor 11a)
- tbxta (T-box transcription factor Ta)
- smo (smoothened, frizzled class receptor)
- elavl1a (ELAV like RNA binding protein 1a)
- lfng (LFNG O-fucosylpeptide 3-beta-N-acetylglucosaminyltransferase)
- ssrp1a (structure specific recognition protein 1a)
- ruvbl2 (RuvB-like AAA ATPase 2)
- igf2bp1 (insulin like growth factor 2 mRNA binding protein 1)
- olig4 (oligodendrocyte transcription factor 4)
- ptch2 (patched 2)
- her8a (hairy-related 8a)
- rasl11b (RAS-like, family 11, member B)
- cdx4 (caudal type homeobox 4)
- frem1b (Fras1 related extracellular matrix 1b)
- id1 (inhibitor of DNA binding 1, HLH protein)
- sulf1 (sulfatase 1)
- hoxd4a (homeobox D4a)
- fzd7a (frizzled class receptor 7a)
- fgfr1a (fibroblast growth factor receptor 1a)
- fbl (fibrillarin rRNA 2'-O-methyltransferase)
- fzd7b (frizzled class receptor 7b)
- cdh2 (cadherin 2, type 1, N-cadherin (neuronal))
- col18a1a (collagen type XVIII alpha 1 chain a)
- cdkn1ca (cyclin dependent kinase inhibitor 1Ca)
- epha4a (eph receptor A4a)
- vangl2 (VANGL planar cell polarity protein 2)
- dbx1b (developing brain homeobox 1b)
- gli2b (GLI family zinc finger 2b)
- gar1 (GAR1 ribonucleoprotein)
- her12 (hairy-related 12)
- pitx3 (paired-like homeodomain 3)
- dvl2 (dishevelled segment polarity protein 2)
- nr2e1 (nuclear receptor subfamily 2, group E, member 1)
- notch3 (notch receptor 3)
- cers2b (ceramide synthase 2b)
- dld (deltaD)
- lig3 (DNA ligase 3)
- ascl1b (achaete-scute family bHLH transcription factor 1b)
- ccndx (cyclin Dx)
- plod1a (procollagen-lysine, 2-oxoglutarate 5-dioxygenase 1a)
- shhb (sonic hedgehog signaling molecule b)
- znf503 (zinc finger protein 503)
- greb1 (growth regulating estrogen receptor binding 1)
- sec31a (SEC31 homolog A, COPII coat complex component)
- hoxc9a (homeobox C9a)
- smarca4a (SWI/SNF related BAF chromatin remodeling complex subunit ATPase 4a)
- lamb1a (laminin subunit beta 1a)
- wnt5b (wingless-type MMTV integration site family, member 5b)
- arf1 (ARF GTPase 1)
- myf5 (myogenic factor 5)
- dpy30 (dpy-30 histone methyltransferase complex regulatory subunit)
- metap2b (methionyl aminopeptidase 2b)
- gli2a (GLI family zinc finger 2a)
- meis3 (myeloid ecotropic viral integration site 3)
- her1 (hairy-related 1)
- yap1 (Yes1 associated transcriptional regulator)
- neurog1 (neurogenin 1)
- ewsr1a (EWS RNA binding protein 1a)
- alcamb (activated leukocyte cell adhesion molecule b)
- cemip2 (cell migration inducing hyaluronidase 2)
- nkx6-2 (NK6 homeobox 2)
- hoxb1a (homeobox B1a)
- selenoh (selenoprotein H)
- e2f7 (E2F transcription factor 7)
- nusap1 (nucleolar and spindle associated protein 1)
- meox1 (mesenchyme homeobox 1)
- cav3 (caveolin 3)
- nrarpa (NOTCH regulated ankyrin repeat protein a)
- hes3 (hes family bHLH transcription factor 3)
- nog1 (noggin 1)
- rpl36 (ribosomal protein L36)
- ascl1a (achaete-scute family bHLH transcription factor 1a)
- apela (apelin receptor early endogenous ligand)
- prim1 (DNA primase subunit 1)
- lama1 (laminin subunit alpha 1)
- bms1 (BMS1 ribosome biogenesis factor)
- pou3f2b (POU class 3 homeobox 2b)
- zbtb16a (zinc finger and BTB domain containing 16a)
- nkx6-1 (NK6 homeobox 1)
- ajuba (ajuba LIM protein)
- ccnd1 (cyclin D1)
- ryk (receptor like tyrosine kinase)
- prdm12b (PR domain containing 12b)
- egf (epidermal growth factor)
- gpc4 (glypican 4)
- hdac1 (histone deacetylase 1)
- dla (deltaA)
- tnnt2c (troponin T2c, cardiac)
- sae1 (SUMO1 activating enzyme subunit 1)
